Ptgr2
Mus musculus, miEAA, miRTarBase mature

microRNAs (3):
mmu-miR-3067-5p mmu-miR-3969 mmu-miR-374c-5p
